Organism: Xenopus laevis
Source: Xenbase phenotype annotations

Genes whose perturbation gives this phenotype (1):
- exosc9.L (exosome component 9 L homeolog): morpholino injection PMID:26546114

Phenotype: abnormal sensorial layer morphology
Any unspecified morphological anomaly of the sensorial layer, such as, for example, abnormal shape or colour.
Identifier: XPO:0102058
Synonyms: abnormal morphology of sensorial layer
